IRAG1 (Homo sapiens): relations recorded in MSigDB transcription factor motif sets

IRAG1 has its expression controlled by AR; ESR1; ESRRA; FOXC1; FOXF2; GTF2A1; GTF2A2; HNF1A; KLF12; LEF1; NF1; NR6A1; OR5I1; PBX1; REPIN1; RORA; SRF; TFAP2C.